Abetalipoproteinemia
Homo sapiens, Harmonizome dataset DISEASES Text-mining Gene-Disease Association Evidence Scores 2025

A hypolipoproteinemia that is characterized by an inablility to fully absorb dietary fats, cholesterol and fat-soluble vitamins, has_physical_basis_in an autosomal recessive disorder of lipid metabolism caused by mutation of the microsomal triglyceride transfer protein that catalyzes the transport of lipids (TRIGLYCERIDES; CHOLESTEROL ESTERS; PHOSPHOLIPIDS) and is required in the secretion of BETA-LIPOPROTEINS (low density lipoproteins or LDL). (Human Disease Ontology, DOID_1386)

Set type: disease
Association: gene-disease associations from automated text-mining of biomedical literature
Measurement: association by text-mining

Genes (145):
- MTTP (microsomal triglyceride transfer protein)
- APOB (apolipoprotein B)
- SAR1B (secretion associated Ras related GTPase 1B)
- ANGPTL3 (angiopoietin like 3)
- TTPA (alpha tocopherol transfer protein)
- PCSK9 (proprotein convertase subtilisin/kexin type 9)
- LDLR (low density lipoprotein receptor)
- APOA1 (apolipoprotein A1)
- APOC2 (apolipoprotein C2)
- LPL (lipoprotein lipase)
- TM6SF2 (transmembrane 6 superfamily member 2)
- PNPLA3 (patatin like domain 3, 1-acylglycerol-3-phosphate O-acyltransferase)
- LDLRAP1 (low density lipoprotein receptor adaptor protein 1)
- LCAT (lecithin-cholesterol acyltransferase)
- DGAT1 (diacylglycerol O-acyltransferase 1)
- APOC3 (apolipoprotein C3)
- ABCA1 (ATP binding cassette subfamily A member 1)
- APOA5 (apolipoprotein A5)
- LIPG (lipase G, endothelial type)
- APOE (apolipoprotein E)
- CETP (cholesteryl ester transfer protein)
- APOA2 (apolipoprotein A2)
- LIPC (lipase C, hepatic type)
- APOBEC1 (apolipoprotein B mRNA editing enzyme catalytic subunit 1)
- NPC1L1 (NPC1 like intracellular cholesterol transporter 1)
- GPIHBP1 (glycosylphosphatidylinositol anchored high density lipoprotein binding protein 1)
- APOA4 (apolipoprotein A4)
- LMF1 (lipase maturation factor 1)
- APTX (aprataxin)
- ABCG5 (ATP binding cassette subfamily G member 5)
- ABCG8 (ATP binding cassette subfamily G member 8)
- HMGCR (3-hydroxy-3-methylglutaryl-CoA reductase)
- DGAT2 (diacylglycerol O-acyltransferase 2)
- SCARB1 (scavenger receptor class B member 1)
- LIPA (lipase A, lysosomal acid type)
- MGAT1 (alpha-1,3-mannosyl-glycoprotein 2-beta-N-acetylglucosaminyltransferase)
- VPS13A (vacuolar protein sorting 13 homolog A)
- FXN (frataxin)
- HSD17B13 (hydroxysteroid 17-beta dehydrogenase 13)
- SREBF1 (sterol regulatory element binding transcription factor 1)
- INS (insulin)
- PLTP (phospholipid transfer protein)
- PPARA (peroxisome proliferator activated receptor alpha)
- FABP1 (fatty acid binding protein 1)
- GPT (glutamic--pyruvic transaminase)
- GCKR (glucokinase regulator)
- MBOAT7 (membrane bound acylglycerophosphatidylinositol O-acyltransferase MBOAT7)
- SACS (sacsin molecular chaperone)
- SAR1A (secretion associated Ras related GTPase 1A)
- LRAT (lecithin retinol acyltransferase)
- DHCR7 (7-dehydrocholesterol reductase)
- CD36 (CD36 molecule (CD36 blood group))
- ANGPTL4 (angiopoietin like 4)
- PHYH (phytanoyl-CoA 2-hydroxylase)
- GOT2 (glutamic-oxaloacetic transaminase 2)
- SEC13 (SEC13 homolog, nuclear pore and COPII component)
- LPA (lipoprotein(a))
- POLG (DNA polymerase gamma, catalytic subunit)
- MLXIPL (MLX interacting protein like)
- SETX (senataxin)
- GOLPH3 (golgi phosphoprotein 3)
- SREBF2 (sterol regulatory element binding transcription factor 2)
- SLC27A4 (solute carrier family 27 member 4)
- SLC27A5 (solute carrier family 27 member 5)
- DYNLRB1 (dynein light chain roadblock-type 1)
- VLDLR (very low density lipoprotein receptor)
- SCARB2 (scavenger receptor class B member 2)
- CP (ceruloplasmin)
- NPC1 (NPC intracellular cholesterol transporter 1)
- PNPLA2 (patatin like domain 2, triacylglycerol lipase)
- PEMT (phosphatidylethanolamine N-methyltransferase)
- SORT1 (sortilin 1)
- ABCG1 (ATP binding cassette subfamily G member 1)
- APOC1 (apolipoprotein C1)
- PEX7 (peroxisomal biogenesis factor 7)
- PCSK6 (proprotein convertase subtilisin/kexin type 6)
- ALB (albumin)
- SERPINA1 (serpin family A member 1)
- PNLIP (pancreatic lipase)
- GALNT2 (polypeptide N-acetylgalactosaminyltransferase 2)
- HDLBP (high density lipoprotein binding protein)
- FDFT1 (farnesyl-diphosphate farnesyltransferase 1)
- LPIN1 (lipin 1)
- PPP1R3B (protein phosphatase 1 regulatory subunit 3B)
- NR1H3 (nuclear receptor subfamily 1 group H member 3)
- P4HB (prolyl 4-hydroxylase subunit beta)
- STX3 (syntaxin 3)
- TTC7A (tetratricopeptide repeat domain 7A)
- NR1H4 (nuclear receptor subfamily 1 group H member 4)
- LYPLAL1 (lysophospholipase like 1)
- SLC27A2 (solute carrier family 27 member 2)
- CD1D (CD1d molecule)
- ABHD5 (abhydrolase domain containing 5, lysophosphatidic acid acyltransferase)
- LIPE (lipase E, hormone sensitive type)
- TRIB1 (tribbles pseudokinase 1)
- CPT2 (carnitine palmitoyltransferase 2)
- ACACA (acetyl-CoA carboxylase alpha)
- CKMT2 (creatine kinase, mitochondrial 2)
- GPD1 (glycerol-3-phosphate dehydrogenase 1)
- CIDEB (cell death inducing DFFA like effector b)
- COQ8A (coenzyme Q8A)
- CKM (creatine kinase, M-type)
- PDIA4 (protein disulfide isomerase family A member 4)
- CKMT1B (creatine kinase, mitochondrial 1B)
- LEP (leptin)
- CKB (creatine kinase B)
- AWAT1 (acyl-CoA wax alcohol acyltransferase 1)
- PPARG (peroxisome proliferator activated receptor gamma)
- GPR146 (G protein-coupled receptor 146)
- FABP2 (fatty acid binding protein 2)
- SEC24B (SEC24 homolog B, COPII component)
- ISX (intestine specific homeobox)
- GCG (glucagon)
- ATXN7 (ataxin 7)
- NOCT (nocturnin)
- CYP7A1 (cytochrome P450 family 7 subfamily A member 1)
- XPR1 (xenotropic and polytropic retrovirus receptor 1)
- SIL1 (SIL1 nucleotide exchange factor)
- MYO5B (myosin VB)
- CACNA1A (calcium voltage-gated channel subunit alpha1 A)
- NR0B2 (nuclear receptor subfamily 0 group B member 2)
- MOCS1 (molybdenum cofactor synthesis 1)
- NPC2 (NPC intracellular cholesterol transporter 2)
- RHO (rhodopsin)
- CYP27A1 (cytochrome P450 family 27 subfamily A member 1)
- TTC39B (tetratricopeptide repeat domain 39B)
- ANGPTL8 (angiopoietin like 8)
- SLC2A1 (solute carrier family 2 member 1)
- KCNC3 (potassium voltage-gated channel subfamily C member 3)
- ACSL5 (acyl-CoA synthetase long chain family member 5)
- TBP (TATA-box binding protein)
- SCD (stearoyl-CoA desaturase)
- CLPS (colipase)
- HADHA (hydroxyacyl-CoA dehydrogenase trifunctional multienzyme complex subunit alpha)
- PDIA3 (protein disulfide isomerase family A member 3)
- ELOVL4 (ELOVL fatty acid elongase 4)
- SLC25A33 (solute carrier family 25 member 33)
- HNF1A (HNF1 homeobox A)
- HNF4A (hepatocyte nuclear factor 4 alpha)
- STXBP2 (syntaxin binding protein 2)
- CANX (calnexin)
- HADHB (hydroxyacyl-CoA dehydrogenase trifunctional multienzyme complex subunit beta)
- JPH3 (junctophilin 3)
- PLIN2 (perilipin 2)
- ARFRP1 (ARF related protein 1)
